microRNA set: positive regulation of calcium ion-dependent exocytosis (GO:0045956)
Species: Homo sapiens
Database: miEAA, GO Annotations indirect mature

microRNAs (127):
- hsa-let-7a-2-3p
- hsa-let-7b-3p
- hsa-let-7g-3p
- hsa-let-7i-3p
- hsa-miR-106a-5p
- hsa-miR-106b-5p
- hsa-miR-1229-3p
- hsa-miR-1237-5p
- hsa-miR-1249-5p
- hsa-miR-1250-3p
- hsa-miR-1277-5p
- hsa-miR-128-1-5p
- hsa-miR-128-2-5p
- hsa-miR-129-1-3p
- hsa-miR-129-2-3p
- hsa-miR-1305
- hsa-miR-130a-3p
- hsa-miR-130b-3p
- hsa-miR-1321
- hsa-miR-142-3p
- hsa-miR-147a
- hsa-miR-149-3p
- hsa-miR-153-5p
- hsa-miR-15a-5p
- hsa-miR-15b-5p
- hsa-miR-16-5p
- hsa-miR-17-5p
- hsa-miR-190a-3p
- hsa-miR-195-5p
- hsa-miR-20a-5p
- hsa-miR-20b-5p
- hsa-miR-210-3p
- hsa-miR-26b-5p
- hsa-miR-301a-3p
- hsa-miR-301b-3p
- hsa-miR-302c-3p
- hsa-miR-3065-5p
- hsa-miR-3117-5p
- hsa-miR-3129-3p
- hsa-miR-3145-5p
- hsa-miR-3153
- hsa-miR-3154
- hsa-miR-329-3p
- hsa-miR-335-5p
- hsa-miR-34a-5p
- hsa-miR-3609
- hsa-miR-3613-3p
- hsa-miR-362-3p
- hsa-miR-3666
- hsa-miR-3919
- hsa-miR-3941
- hsa-miR-421
- hsa-miR-4272
- hsa-miR-4295
- hsa-miR-4473
- hsa-miR-4488
- hsa-miR-4510
- hsa-miR-454-3p
- hsa-miR-4639-5p
- hsa-miR-4641
- hsa-miR-4668-5p
- hsa-miR-4696
- hsa-miR-4697-5p
- hsa-miR-4719
- hsa-miR-4728-5p
- hsa-miR-4739
- hsa-miR-4756-5p
- hsa-miR-4760-3p
- hsa-miR-4796-3p
- hsa-miR-493-5p
- hsa-miR-5011-5p
- hsa-miR-505-3p
- hsa-miR-512-3p
- hsa-miR-513b-5p
- hsa-miR-514a-3p
- hsa-miR-514b-3p
- hsa-miR-519a-3p
- hsa-miR-519b-3p
- hsa-miR-519c-3p
- hsa-miR-519d-3p
- hsa-miR-520f-3p
- hsa-miR-526b-3p
- hsa-miR-548aa
- hsa-miR-548ah-5p
- hsa-miR-548ap-3p
- hsa-miR-548c-3p
- hsa-miR-548m
- hsa-miR-548t-3p
- hsa-miR-552-5p
- hsa-miR-5580-3p
- hsa-miR-5583-5p
- hsa-miR-5584-5p
- hsa-miR-5589-3p
- hsa-miR-5681a
- hsa-miR-5695
- hsa-miR-570-3p
- hsa-miR-574-5p
- hsa-miR-582-5p
- hsa-miR-603
- hsa-miR-6127
- hsa-miR-6129
- hsa-miR-6130
- hsa-miR-6133
- hsa-miR-6505-5p
- hsa-miR-6733-5p
- hsa-miR-6739-5p
- hsa-miR-6770-5p
- hsa-miR-6776-3p
- hsa-miR-6781-5p
- hsa-miR-6785-5p
- hsa-miR-6797-5p
- hsa-miR-6804-5p
- hsa-miR-6818-5p
- hsa-miR-6832-3p
- hsa-miR-6846-5p
- hsa-miR-6848-5p
- hsa-miR-6867-5p
- hsa-miR-6871-5p
- hsa-miR-6883-5p
- hsa-miR-7-1-3p
- hsa-miR-7-2-3p
- hsa-miR-7159-5p
- hsa-miR-7160-3p
- hsa-miR-7515
- hsa-miR-7850-5p
- hsa-miR-8485
- hsa-miR-93-5p
